Organism: Homo sapiens
Source: Gene Ontology annotations
Aspect: biological process
Evidence codes: IDA direct assay; IEA electronic annotation; ISS sequence or structural similarity

Genes annotated directly (3):
- TGFBR2 (transforming growth factor beta receptor 2): involved in, ISS (has input RNAcentral:URS00005C2A6D_9606; occurs in smooth muscle cell; has input RNAcentral:URS0000527F89_9606; occurs in smooth muscle cell); IEA
- YBX1 (Y-box binding protein 1): involved in, IDA PMID:27559612
- HNRNPA2B1 (heterogeneous nuclear ribonucleoprotein A2/B1): involved in, IDA PMID:24356509

GO term: miRNA transport
The directed movement of microRNA (miRNA) into, out of or within a cell, or between cells, or within a multicellular organism by means of some agent such as a transporter or pore.
Identifier: GO:1990428
Synonyms: microRNA transport
Parent terms: is a RNA transport
